Gene list: RH41 SOFT TISSUE
Species: Homo sapiens
Database: Enrichr library Cancer Cell Line Encyclopedia
Set type: genes highly expressed in a cancer cell line relative to other lines
Resource: https://portals.broadinstitute.org/ccle/home

Genes (311):
CDH4, ALK, TTC23, RAPSN, HMCN2, C10orf71, NTN5, C8orf34, FAM81A, SYNPO2L, MYL4, MYOD1, POU4F1, VASH1, LINC00312, PEG3-AS1, BMP5, ARHGAP6, SHD, TLN2, NGFR, LOC440132, SOX8, IP6K3, ANKS6,
CCDC137, C1QTNF2, FGF8, MUSK, RAF1, PRAC2, RYR3, NKAIN4, ANK1, CCDC8, MEGF10, LOC727924, SORCS1, DMRTA2, LOC100506974, SLF2, PITPNM3, ENTREP2, STYXL2, ALPK3, HRC, CASQ2, CSN2, KIAA1614, CHRND,
RXRG, HSPB2, CHRNB1, PTPRD, LOC100506247, MN1, GALNT17, TSPAN33, EVC2, ASB5, GPR153, MYH3, CDON, SS18L1, MGC16703, TRIM55, BRINP1, TTN, ELMOD1, DZIP3, CREBBP, CHRNG, DUSP13B, PITX3, DMPK,
ITIH5, CAV3, LOC100506542, MAGEL2, PRPH2, TNNI2, POPDC1-AS1, FGF7, LOC100506606, TRIM62, ADRA2C, HEYL, CAPN6, ADAMTS14, SIGLEC11, PKNOX2, SNAI1, MMP3, CPXM1, MLIP, TNNI1, KLHL40, ITGA7, NCCRP1, IGF2-AS,
LOC100128176, AQP1, RTN2, SLC7A3, ANKRD29, ANK2, LZTS2, FXYD6, TRIM45, ZNF106, IL17RD, NFASC, EDN3, SYNDIG1, CRMP1, FBXO10, N4BP3, SPSB4, ADAMTS5, GBX2, MCHR1, CASS4, IL21R, MYO18B, CPA5,
FLT1, COL2A1, SEMA6B, LOC100505875, BRD3, NCAM1, LINC01587, CADM2, SKP2, POPDC1, TFAP2B, RBMXL1, CSRP3, LOC400548, ATP1A2, TBX15, PEG3, MYOZ2, NKAIN1, NOS1, CCDC140, TREM2, MEX3B, FOXF1, SRL,
OLFML2B, ZNF704, VASH2, TNNT2, SCARA5, RBFOX1, MYL6B, SMTNL1, PIPOX, VGLL2, KANK4, MGC16142, FAM110B, TACR3, MYT1L, STAC3, ERVW-1, KCTD2, PHF13, PLPPR1, LRRC10B, SRPK3, SIX2, NCKAP5L, CNTN4,
NCOA1, ABAT, TMEM201, MGC15885, GSG1, PLCG1, MAP3K7, CACNB1, STATH, CCDC3, SEMA6A, MYOG, APOBEC2, OLFML2A, SPOCK3, MYL11, TNNC2, SLC26A10P, PAX7, MVB12B, RASL10A, MARCHF3, PDZRN3, CCM2L, TTYH2,
NEB, ZNF286A, EYA1, CLCN5, PIEZO2, GAS1, RYR1, MIR503HG, HDAC5, SETD5, TCEAL7, HJV, KCNN3, ZIC1, LRFN5, MTMR7, LOC100507257, ATOH8, HYKK, PABPC5, MGC12916, STX11, SGCA, XRN1, LUZP2,
PRKG1, VAX2, GRIK1-AS2, MAMSTR, MYH8, SALL3, CROCCP3, TMCO4, C1orf105, MSTN, SYCE1, MAN1C1, RNF150, IGDCC4, CCDC184, ATP2A1, FNDC5, KLHL41, PARM1, LOC100507106, DES, IRX1, NFATC4, CAND1, ADRA2A,
LOC100507616, PPFIA4, PGM5, FITM1, MYL1, PGF, SCN3B, GADD45G, C7, H1-9P, RGMA, C1QTNF3, PDLIM3, ACTC1, CDH15, CCDC40, FUT2BP, TEAD2, LINC00626, VGLL3, FGFR4, LMOD3, MROH8, TCF7L1, TTLL6,
EXTL3, FCRLA, CAMSAP1, DRAXIN, CHRNA1, JAKMIP2, NELL1, INKA2, WSCD1, PRSS53, CSRNP2, TSPAN12, PLA2G5, SCN4A, MYH13, ZNF536, DNM3OS, MEOX1, TMTC1, ATP8B4, ENO3, RASSF4, DMRT2, ST6GAL2, ARRB1,
EPHA7, RAPGEF1, IL1RAPL2, FGGY, TAFA2, NETO1, TSHZ3, C4orf54, SLC25A34, HYMAI, BDH2
